Organism: Saccharomyces cerevisiae S288C
Source: Gene Ontology annotations
Aspect: biological process
Evidence codes: IBA biological aspect of ancestor; IDA direct assay; IEA electronic annotation; IGI genetic interaction; IMP mutant phenotype; ISS sequence or structural similarity

Genes annotated directly (11):
- SLM2 (phosphatidylinositol 4,5-bisphosphate-binding protein): involved in, IGI with SLM1 (has input YPK1) PMID:22307609; IGI with SAC7 (has input YPK1) PMID:22307609; IEA
- ENT4 (Ent4p): involved in, IMP PMID:19574226
- RCR1 (Rcr1p): involved in, IDA PMID:32421152; IMP PMID:32421152
- FHN1 (Fhn1p): involved in, IMP PMID:20581291; IBA; ISS PMID:20581291
- NCE102 (Nce102p): involved in, IMP PMID:20581291; IBA
- OPY2 (Opy2p): involved in, IGI with STE50 PMID:17627274; IGI with SSK22 PMID:17627274; IGI with SSK2 PMID:17627274; IGI with STE50 PMID:22904036
- SLM1 (phosphatidylinositol 4,5-bisphosphate-binding protein): involved in, IGI with SAC7 (has input YPK1) PMID:22307609; IGI with SLM2 (has input YPK1) PMID:22307609; IEA
- YPP1 (Ypp1p): involved in, IDA (has input STT4) PMID:19075114
- IST2 (Ist2p): involved in, IMP (has input BAP2) PMID:24416406
- EFR3 (Efr3p): involved in, IMP (has input STT4) PMID:19075114; IBA
- TSC11 (TORC2 complex subunit TSC11): involved in, IMP (has input SGD:S000218105) PMID:30969890

Further genes annotated to more specific terms (18):
- CSR1 (Csr1p)
- IMH1 (Imh1p)
- PDR17 (phosphatidylinositol transporter)
- SEC18 (AAA family ATPase SEC18)
- ARL1 (Arf family GTPase ARL1)
- SEC14 (phosphatidylinositol/phosphatidylcholine transfer protein SEC14)
- VPS35 (retromer subunit VPS35)
- COF1 (cofilin)
- IST1 (Ist1p)
- ARL3 (Arf family GTPase ARL3)
- VPS74 (Vps74p)
- CDC48 (AAA family ATPase CDC48)
- SSO1 (syntaxin)
- NPL4 (nuclear protein localization protein 4)
- GCS1 (GTPase-activating protein GCS1)
- SYS1 (Sys1p)
- SSO2 (syntaxin)
- SFH5 (Sfh5p)

GO term: protein localization to plasma membrane
A process in which a protein is transported to, or maintained in, a specific location in the plasma membrane.
Identifier: GO:0072659
Parent terms: is a protein localization to membrane; is a protein localization to cell periphery
Child terms with annotated genes: Golgi to plasma membrane protein transport (12); maintenance of protein location in plasma membrane (2); endosome to plasma membrane protein transport (4)
